# Atresia of the external auditory canal

Organism: Homo sapiens
Source: Human Phenotype Ontology gene annotations

Absence or failure to form of the external auditory canal.

Genes with this phenotype in their diseases (59):
- ATP6V1B2 (ATPase H+ transporting V1 subunit B2): DOORS syndrome (ORPHA:79500, very rare)
- BRD4 (bromodomain containing 4): Cornelia de Lange syndrome (ORPHA:199, very frequent)
- CDC45 (cell division cycle 45): Ear-patella-short stature syndrome (ORPHA:2554, very frequent)
- CDC6 (cell division cycle 6): Ear-patella-short stature syndrome (ORPHA:2554, very frequent)
- CDT1 (chromatin licensing and DNA replication factor 1): Ear-patella-short stature syndrome (ORPHA:2554, very frequent)
- DCHS1 (dachsous cadherin-related 1): van Maldergem syndrome 1 (OMIM:601390)
- DDR2 (discoidin domain receptor tyrosine kinase 2): warburg-cinotti syndrome (OMIM:618175, 1/5)
- EFTUD2 (elongation factor Tu GTP binding domain containing 2): mandibulofacial dysostosis-microcephaly syndrome (OMIM:610536); Mandibulofacial dysostosis-microcephaly syndrome (ORPHA:79113, frequent)
- ERBB3 (erb-b2 receptor tyrosine kinase 3): visceral neuropathy, familial, 1, autosomal recessive (OMIM:243180, 6/6)
- EYA1 (EYA transcriptional coactivator and phosphatase 1): BOR syndrome (ORPHA:107, frequent); Branchiootic syndrome (ORPHA:52429, frequent)
- FANCI (FA complementation group I): Fanconi anemia complementation group I (OMIM:609053, 1/1)
- FAT4 (FAT atypical cadherin 4): van Maldergem syndrome 2 (OMIM:615546)
- FGFR2 (fibroblast growth factor receptor 2): Crouzon syndrome (OMIM:123500); Beare-Stevenson cutis gyrata syndrome (OMIM:123790, 1/1); Pfeiffer syndrome type 2 (ORPHA:93259, frequent)
- FKRP (fukutin related protein): muscular dystrophy-dystroglycanopathy (congenital with brain and eye anomalies), type A1 (OMIM:236670)
- FKTN (fukutin): muscular dystrophy-dystroglycanopathy (congenital with brain and eye anomalies), type A1 (OMIM:236670)
- FRAS1 (Fraser extracellular matrix complex subunit 1): Fraser syndrome (ORPHA:2052, occasional); Fraser syndrome 1 (OMIM:219000)
- FREM2 (FRAS1 related extracellular matrix 2): Fraser syndrome (ORPHA:2052, occasional); Fraser syndrome 2 (OMIM:617666, 1/4)
- GLI3 (GLI family zinc finger 3): Pallister-Hall syndrome (ORPHA:672, frequent); Pallister-Hall syndrome (OMIM:146510, very rare)
- GMNN (geminin DNA replication inhibitor): Ear-patella-short stature syndrome (ORPHA:2554, very frequent)
- GPRASP2 (G protein-coupled receptor associated sorting protein 2): X-linked external auditory canal atresia-dilated internal auditory canal-facial dysmorphism syndrome (OMIM:301018, 4/4)
- GRIP1 (glutamate receptor interacting protein 1): Fraser syndrome (ORPHA:2052, occasional)
- GSC (goosecoid homeobox): short stature-auditory canal atresia-mandibular hypoplasia-skeletal anomalies syndrome (OMIM:602471, 4/4)
- HDAC8 (histone deacetylase 8): Cornelia de Lange syndrome (ORPHA:199, very frequent)
- HOXA2 (homeobox A2): Microtia (ORPHA:83463, frequent)
- KIF15 (kinesin family member 15): braddock-carey syndrome 2 (OMIM:619981, 1/1)
- KMT2D (lysine methyltransferase 2D): choanal atresia-athelia-hypothyroidism-delayed puberty-short stature syndrome (OMIM:620186, 1/9)
- LARGE1 (LARGE xylosyl- and glucuronyltransferase 1): muscular dystrophy-dystroglycanopathy (congenital with brain and eye anomalies), type A1 (OMIM:236670)
- MAU2 (MAU2 sister chromatid cohesion factor): Cornelia de Lange syndrome (ORPHA:199, very frequent)
- NIPBL (NIPBL cohesin loading factor): Cornelia de Lange syndrome (ORPHA:199, very frequent)
- NOTCH3 (notch receptor 3): Lateral meningocele syndrome (ORPHA:2789, very frequent)
- ORC1 (origin recognition complex subunit 1): Meier-Gorlin syndrome 1 (OMIM:224690); Ear-patella-short stature syndrome (ORPHA:2554, very frequent)
- ORC4 (origin recognition complex subunit 4): Ear-patella-short stature syndrome (ORPHA:2554, very frequent)
- ORC6 (origin recognition complex subunit 6): Ear-patella-short stature syndrome (ORPHA:2554, very frequent)
- POLR1B (RNA polymerase I subunit B): Treacher-Collins syndrome (ORPHA:861, frequent)
- POLR1C (RNA polymerase I and III subunit C): Treacher-Collins syndrome (ORPHA:861, frequent)
- POLR1D (RNA polymerase I and III subunit D): Treacher-Collins syndrome (ORPHA:861, frequent)
- POMT1 (protein O-mannosyltransferase 1): muscular dystrophy-dystroglycanopathy (congenital with brain and eye anomalies), type A1 (OMIM:236670)
- POMT2 (protein O-mannosyltransferase 2): muscular dystrophy-dystroglycanopathy (congenital with brain and eye anomalies), type A1 (OMIM:236670)
- PPP2R3C (protein phosphatase 2 regulatory subunit B''gamma): XY type gonadal dysgenesis-associated anomalies syndrome (ORPHA:1770, very frequent)
- RAD21 (RAD21 cohesin complex component): Cornelia de Lange syndrome (ORPHA:199, very frequent)
- RPL11 (ribosomal protein L11): Diamond-Blackfan anemia 7 (OMIM:612562)
- RPL17 (ribosomal protein L17): Diamond-Blackfan anemia 22 (OMIM:621262, 1/10)
- RPL26 (ribosomal protein L26): Diamond-Blackfan anemia 11 (OMIM:614900, 1/1)
- RPS26 (ribosomal protein S26): Diamond-Blackfan anemia 10 (OMIM:613309, 2/4)
- SF3B2 (splicing factor 3b subunit 2): craniofacial microsomia 1 (OMIM:164210, 1/8)
- SF3B4 (splicing factor 3b subunit 4): Nager acrofacial dysostosis (OMIM:154400); Nager syndrome (ORPHA:245, frequent)
- SIX1 (SIX homeobox 1): BOR syndrome (ORPHA:107, frequent); Branchiootic syndrome (ORPHA:52429, frequent)
- SIX5 (SIX homeobox 5): BOR syndrome (ORPHA:107, frequent)
- SMC1A (structural maintenance of chromosomes 1A): Cornelia de Lange syndrome (ORPHA:199, very frequent)
- SMC3 (structural maintenance of chromosomes 3): Cornelia de Lange syndrome (ORPHA:199, very frequent)
- SMCHD1 (structural maintenance of chromosomes flexible hinge domain containing 1): arhinia, choanal atresia, and microphthalmia (OMIM:603457, 2/40)
- SNRPB (small nuclear ribonucleoprotein polypeptides B and B1): Cerebrocostomandibular syndrome (ORPHA:1393, frequent)
- STAG2 (STAG2 cohesin complex component): Mullegama-Klein-Martinez syndrome (OMIM:301022, 1/1)
- TBC1D24 (TBC1 domain family member 24): DOORS syndrome (ORPHA:79500, very rare)
- TCOF1 (treacle ribosome biogenesis factor 1): Treacher-Collins syndrome (ORPHA:861, frequent); Treacher Collins syndrome 1 (OMIM:154500, 48/65)
- TP63 (tumor protein p63): ankyloblepharon-ectodermal defects-cleft lip/palate syndrome (OMIM:106260)
- TSHZ1 (teashirt zinc finger homeobox 1): aural atresia, congenital (OMIM:607842)
- TSR2 (TSR2 ribosome maturation factor): Diamond-Blackfan anemia 14 with mandibulofacial dysostosis (OMIM:300946, 1/2)
- TWIST2 (twist family bHLH transcription factor 2): Barber-Say syndrome (ORPHA:1231, occasional); Ablepharon macrostomia syndrome (ORPHA:920, occasional)

Identifier: HP:0000413
Synonyms: Absent auditory canals; Absent ear canal; Absent external auditory canals; Atretic auditory canal; Atretic auditory canals; Atretic external auditory canal
Parent terms: is a Abnormal auditory canal morphology
